EP400 (E1A binding protein p400) (part 3 of 5)
Homo sapiens, GTRD 20.06

Method: at least one ChIP-seq meta-cluster of the factor in the promoter, -1000 to +100 bp from the transcription start site

Bound genes, continued:
ENSG00000279428, ENSG00000279446, ENSG00000279491, ENSG00000279523, ENSG00000279525, ENSG00000279539, ENSG00000279579, ENSG00000279584, ENSG00000279609, ENSG00000279613, ENSG00000279673, ENSG00000279691, ENSG00000279692, ENSG00000279711, ENSG00000279742, ENSG00000279753, ENSG00000279781, ENSG00000279791, ENSG00000279799, ENSG00000279812, ENSG00000279827, ENSG00000279840, ENSG00000279859, ENSG00000279865, ENSG00000279886,
ENSG00000279901, ENSG00000279988, ENSG00000280046, ENSG00000280129, ENSG00000280160, ENSG00000280161, ENSG00000280186, ENSG00000280187, ENSG00000280194, ENSG00000280211, ENSG00000280229, ENSG00000280233, ENSG00000280247, ENSG00000280277, ENSG00000280303, ENSG00000280305, ENSG00000280326, ENSG00000280331, ENSG00000280389, ENSG00000280392, ENSG00000280426, ENSG00000280439, ENSG00000280440, ENSG00000280530, ENSG00000280571,
ENSG00000280575, ENSG00000280607, ENSG00000280671, ENSG00000280717, ENSG00000280778, ENSG00000280893, ENSG00000280987, ENSG00000281010, ENSG00000281039, ENSG00000281311, ENSG00000281501, ENSG00000281873, ENSG00000282111, ENSG00000282278, ENSG00000282381, ENSG00000282527, ENSG00000282682, ENSG00000282827, ENSG00000282840, ENSG00000282988, ENSG00000283010, ENSG00000283023, ENSG00000283064, ENSG00000283143, ENSG00000283149,
ENSG00000283151, ENSG00000283156, ENSG00000283162, ENSG00000283189, ENSG00000283201, ENSG00000283208, ENSG00000283224, ENSG00000283352, ENSG00000283366, ENSG00000283430, ENSG00000283467, ENSG00000283515, ENSG00000283519, ENSG00000283549, ENSG00000283563, ENSG00000283577, ENSG00000283590, ENSG00000283619, ENSG00000283635, ENTPD1-AS1, ENTPD3-AS1, ENTPD5, ENTPD6, ENTPD7, ENTPD8,
ENTR1, ENTREP3, ENY2, EOGT, EOLA1, EOLA1-DT, EOLA2, EOLA2-DT, EOMES, EP300, EP300-AS1, EP400, EP400P1, EPB41, EPB41L3, EPB41L4A, EPB41L4A-DT, EPB41L4B, EPB41L5, EPC1, EPC1-AS1, EPC2, EPCAM, EPCIP-AS1, EPG5,
EPHA4, EPHA6, EPHX1, EPIC1, EPIST, EPM2A, EPM2A-DT, EPM2AIP1, EPN1, EPOR, EPRS1, EPS15, EPS15-AS1, EPS8, EPS8L1, EPS8L2, ERAL1, ERAP1, ERBB2, ERBB3, ERBIN, ERC1, ERC2, ERCC1, ERCC3,
ERCC4, ERCC5, ERCC6L2, ERCC6L2-AS1, ERCC8, ERF, ERFE, ERGIC1, ERGIC2, ERGIC3, ERH, ERI1, ERI2, ERI3, ERICH1, ERICH6, ERICH6-AS1, ERLEC1, ERLIN1, ERLIN2, ERMAP, ERMARD, ERMP1, ERN1, ERO1A,
ERO1B, ERP29, ERV3-1, ERVE-5, ERVK3-1, ESAM, ESCO1, ESCO2, ESD, ESF1, ESPL1, ESPN, ESR2, ESRP1, ESRP2, ESRRA, ESRRB, ESRRG, ESS2, ESYT1, ESYT2, ESYT3, ETAA1, ETF1, ETFA,
ETFBKMT, ETFDH, ETFRF1, ETHE1, ETNK1, ETNK1-DT, ETNK2, ETNPPL, ETS1, ETS2, ETV1, ETV2, ETV3, ETV4, ETV6, EVA1C, EVC, EVC2, EVI5, EVI5L, EVL, EWSAT1, EWSR1, EXD1, EXD2,
EXD3, EXO1, EXO5, EXOC1, EXOC2, EXOC3, EXOC4, EXOC5, EXOC6, EXOC6B, EXOC7, EXOC8, EXOG, EXOSC1, EXOSC10, EXOSC2, EXOSC3, EXOSC4, EXOSC5, EXOSC6, EXOSC7, EXOSC8, EXOSC9, EXT1, EXTL2,
EXTL3-AS1, EYA3, EYS, EZH2, EZR, F11R, F12, F2RL3, F7, F8, FA2H, FAABTP, FAAH, FAAH2, FAAP20, FAAP24, FABP5, FABP5P3, FADD, FADS1, FADS2, FADS3, FAF1, FAF2, FAH,
FAHD1, FAHD2A, FAHD2B, FAIM, FAIM2, FALEC, FAM107B, FAM110A, FAM110D, FAM111A, FAM111A-DT, FAM117A, FAM117B, FAM120A, FAM120AOS, FAM120B, FAM120C, FAM124B, FAM133A, FAM133B, FAM135A, FAM135A-AS1, FAM13A, FAM13B, FAM13C,
FAM149A, FAM149B1, FAM151B, FAM151B-DT, FAM161A, FAM161B, FAM162A, FAM167A-AS1, FAM168A, FAM168B, FAM171A2, FAM174A, FAM174A-DT, FAM174B, FAM174C, FAM177B, FAM178B, FAM184A, FAM184B, FAM185A, FAM187A, FAM193A, FAM193B, FAM204A, FAM20B,
FAM216A, FAM219A, FAM219B, FAM21EP, FAM220A, FAM221A, FAM222A, FAM222B, FAM227A, FAM227B, FAM228B, FAM229A, FAM229B, FAM234A, FAM241B, FAM24B, FAM32A, FAM3C, FAM47E, FAM47E-STBD1, FAM53B, FAM76A, FAM76B, FAM78B, FAM81A,
FAM86C1P, FAM86DP, FAM86EP, FAM86FP, FAM86GP, FAM86HP, FAM86JP, FAM86KP, FAM89B, FAM8A1, FAM91A1, FAN1, FANCA, FANCB, FANCD2, FANCE, FANCG, FANCI, FANCL, FANCM, FANK1, FAR1, FAR2, FARP1, FARP2,
FARS2, FARSA, FARSB, FASN, FASTKD1, FASTKD2, FASTKD3, FASTKD4, FASTKD5, FAU, FAXC, FBF1, FBH1, FBL, FBLL1, FBLN7, FBN2, FBN3, FBRS, FBRSL1, FBXL12, FBXL13, FBXL14, FBXL15, FBXL16,
FBXL17, FBXL18, FBXL19, FBXL19-AS1, FBXL20, FBXL3, FBXL4, FBXL5, FBXL6, FBXL8, FBXL9P, FBXO10, FBXO11, FBXO15, FBXO21, FBXO22, FBXO24, FBXO25, FBXO28, FBXO3, FBXO30, FBXO31, FBXO32, FBXO33, FBXO34,
FBXO34-AS1, FBXO36, FBXO38, FBXO4, FBXO41, FBXO42, FBXO43, FBXO45, FBXO46, FBXO5, FBXO6, FBXO7, FBXO8, FBXO9, FBXW11, FBXW2, FBXW4, FBXW5, FBXW7, FBXW8, FBXW9, FCF1, FCGRT, FCHO1, FCHSD2,
FCN2, FCSK, FDFT1, FDPS, FDX1, FDXACB1, FDXR, FECH, FEM1A, FEM1B, FEM1C, FEN1, FER, FER1L4, FERRY3, FEV, FGD1, FGD2, FGD5-AS1, FGD6, FGF11, FGF12-AS2, FGF12-AS3, FGF13, FGF14-AS2,
FGF14-IT1, FGF2, FGF21, FGF22, FGF5, FGF9, FGFR1OP2, FGFR4, FGFRL1, FGGY, FH, FHDC1, FHIP1B, FHL1, FHL1P1, FHL2, FHOD1, FIBP, FICD, FIG4, FIGNL1, FILIP1L, FIP1L1, FIRRE, FIRRM,
FITM1, FITM2, FIZ1, FJX1, FKBP10, FKBP11, FKBP14, FKBP1A, FKBP2, FKBP3, FKBP4, FKBP5, FKBP7, FKBP8, FKBPL, FKTN, FKTN-AS1, FLAD1, FLCN, FLII, FLJ30679, FLJ38576, FLJ40288, FLJ46284, FLNA,
FLNB, FLOT1, FLOT2, FLT3LG, FLVCR1, FLVCR1-DT, FLVCR2, FLYWCH2, FMC1, FMC1-LUC7L2, FMN2, FMNL1, FMNL1-AS1, FMNL2, FMNL3, FMR1, FMR1-AS1, FN1, FN3K, FN3KRP, FNBP1, FNBP4, FNDC3A, FNDC3B, FNDC5,
FNIP1, FNIP2, FNTA, FNTB, FO704657.1, FOCAD, FOCAD-AS1, FOLR1, FOS, FOSB, FOSL2, FOXB1, FOXC1, FOXD1, FOXD3, FOXD3-AS1, FOXG1, FOXI3, FOXJ1, FOXJ3, FOXK1, FOXK2, FOXM1, FOXN2, FOXN3,
FOXO3, FOXP1, FOXP2, FOXP4, FOXP4-AS1, FOXRED1, FOXRED2, FPGS, FPGT, FPGT-TNNI3K, FRA10AC1, FRAS1, FRAT1, FRAT2, FREM1, FRG1, FRG1-DT, FRG1BP, FRG1HP, FRMD3, FRMD5, FRMD6, FRMD6-AS1, FRMD8, FRMPD2,
FRS2, FRS3, FRY, FRYL, FSAF1, FSBP, FSCN1, FSD1L, FSIP1, FSTL3, FTCDNL1, FTH1, FTL, FTO, FTSJ1, FTSJ3, FTX, FUBP1, FUBP3, FUCA1, FUNDC1, FUNDC2, FUOM, FURIN, FUS,
FUT1, FUT4, FUT8, FUT9, FUZ, FXN, FXR2, FXYD6, FXYD6-FXYD2, FYCO1, FYN, FYRD1, FYTTD1, FZD1, FZD6, FZD7, FZD8, FZD9, FZR1, G2E3, G3BP1, G3BP2, G6PC3, G6PD, GAA,
GAB1, GABARAP, GABARAPL1, GABARAPL2, GABBR1, GABBR2, GABPA, GABPB1, GABPB2, GABRA2, GABRA6, GABRB2, GABRB3, GABRG3, GACAT3, GADD45A, GADD45G, GADD45GIP1, GAK, GAL3ST1, GALC, GALE, GALK1, GALK2, GALNS,
GALNT1, GALNT10, GALNT11, GALNT13, GALNT15, GALNT16, GALNT17, GALNT18, GALNT2, GALNT3, GALNT4, GALNT7, GALNT9, GALT, GAN, GANAB, GANC, GAPDH, GAPVD1, GAR1, GAR1-DT, GAREM2, GARIN5A, GARNL3, GARRE1,
GARS1, GART, GAS2, GAS2L1, GAS2L3, GAS5, GAS6-DT, GASK1B, GASK1B-AS1, GATA6, GATAD1, GATAD2A, GATAD2B, GATB, GATC, GATD1, GATD1-DT, GATM, GBA1, GBA1LP, GBF1, GBX2, GBX2-AS1, GCA, GCAT,
GCC1, GCC2, GCC2-AS1, GCDH, GCFC2, GCK, GCLC, GCLM, GCN1, GCNT2, GCSH, GDAP1, GDAP2, GDE1, GDF11, GDF15, GDF5, GDF9, GDI1, GDI2, GDPD1, GDPD5, GDPGP1, GEM, GEMIN4,
GEMIN5, GEMIN6, GEMIN7, GEMIN8, GEN1, GET1, GET3, GET4, GFAP, GFER, GFI1, GFI1B, GFM1, GFM2, GFOD1, GFOD2, GFOD3P, GFPT1, GFUS, GFY, GGA1, GGA2, GGA3, GGACT, GGCT,
GGCX, GGH, GGNBP2, GGT7, GGTA1, GHDC, GHITM, GHRL, GID4, GID8, GIGYF2, GIHCG, GIN1, GINM1, GINS2, GINS3, GIPC1, GIPC2, GIT1, GIT2, GJC1, GJD2, GJD2-DT, GK, GK5,
GKAP1, GLA, GLB1, GLB1L, GLB1L2, GLB1L3, GLCCI1, GLCE, GLE1, GLG1, GLI1, GLI4, GLIS2, GLMN, GLMP, GLO1, GLOD4, GLOD5, GLP2R, GLRA3, GLRX, GLRX2, GLRX3, GLRX5, GLS2,
GLT8D1, GLT8D2, GLTC1, GLUD1, GLUD1P2, GLUD1P3, GLUL, GLYCTK, GLYR1, GM2A, GM2AP2, GMCL1, GMDS, GMDS-DT, GMEB2, GMFB, GMNN, GMPPA, GMPPB, GMPR2, GNA11, GNA12, GNA13, GNA15-DT, GNAI2,
GNAI3, GNAL, GNAO1, GNAO1-DT, GNAQ, GNAS, GNAZ, GNB1, GNB1-DT, GNB1L, GNB2, GNB3, GNB4, GNB5, GNE, GNG2, GNG4, GNG8, GNL1, GNL2, GNL3, GNL3L, GNMT, GNPAT, GNPDA1,
GNPDA2, GNPNAT1, GNPTAB, GNPTG, GNRHR2, GNS, GOLGA1, GOLGA2, GOLGA3, GOLGA4, GOLGA5, GOLGA7, GOLGA7B, GOLGA7B-DT, GOLGA8A, GOLGA8B, GOLIM4, GOLM1, GOLM2, GOLPH3, GOLPH3L, GOLT1B, GON4L, GOPC, GORAB,
GORAB-AS1, GORASP2, GOSR1, GOSR2, GOT1, GOT1-DT, GOT2, GPA33, GPAA1, GPALPP1, GPAM, GPANK1, GPAT3, GPAT4, GPATCH11, GPATCH2L, GPATCH3, GPATCH4, GPATCH8, GPBP1, GPBP1L1, GPC1, GPC3, GPC4, GPC5,
GPCPD1, GPD1, GPD2, GPER1, GPHN, GPHRA, GPI, GPKOW, GPM6B, GPN1, GPN2, GPN3, GPNMB, GPR107, GPR108, GPR12, GPR137, GPR137C, GPR146, GPR155, GPR156, GPR158, GPR173, GPR176, GPR176-DT,
GPR180, GPR19, GPR199P, GPR3, GPR6, GPR68, GPR78, GPR85, GPRACR, GPRASP3, GPRC5A, GPRC5B, GPRC5C, GPRIN1, GPRIN3, GPS1, GPS2, GPSM1, GPSM2, GPSM3, GPT2, GPX1, GPX4, GRAMD1A, GRAMD2B,
GRAMD4, GRB2, GRB7, GREB1, GRHL3, GRHPR, GRIA2, GRIA4, GRID2, GRIK3, GRIK5, GRIN2A, GRIN2C, GRINA, GRIP1, GRIPAP1, GRK2, GRK3, GRK3-AS1, GRK4, GRK5, GRK6, GRM2, GRM3, GRM4,
GRM7, GRN, GRP, GRPEL1, GRPEL2, GRSF1, GRWD1, GS1-24F4.2, GSDMA, GSDME, GSE1, GSEC, GSG1, GSG1L2, GSK3A, GSK3B-DT, GSKIP, GSN, GSPT1, GSR, GSS, GSTA4, GSTCD, GSTK1, GSTO1,
GSTO2, GSTP1, GSTZ1, GTF2A1, GTF2A1-AS1, GTF2A2, GTF2B, GTF2F1, GTF2F2, GTF2H1, GTF2H2C, GTF2H3, GTF2H4, GTF2I, GTF2IP12, GTF2IRD1, GTF2IRD1P1, GTF2IRD2B, GTF3A, GTF3C1, GTF3C2, GTF3C2-AS2, GTF3C3, GTF3C4, GTF3C5,
GTF3C6, GTPBP1, GTPBP2, GTPBP3, GTPBP4, GTPBP6, GTPBP8, GTSE1, GTSE1-DT, GTSF1, GUCD1, GUCY1A1, GUCY1A2, GUCY1B1, GUF1, GUK1, GUSB, GUSBP1, GUSBP11, GUSBP2, GUSBP5, GVQW3, GXYLT1, GXYLT2, GYPA,
GYS1, GZF1, H1-0, H1-10, H1-4, H1-9P, H2AC11, H2AC12, H2AC13, H2AC20, H2AC25, H2AC7, H2AX, H2AZ1, H2AZ2, H2AZ2-DT, H2BC11, H2BC12, H2BC15, H2BC21, H2BC26, H2BC6, H2BC7, H2BC8, H3-3A,
H3-3B, H3C1, H3C11, H4C11, H4C12, H4C13, H4C16, H4C2, H4C3, H4C4, H4C5, H4C8, HACD2, HACD3, HACE1, HACL1, HACL2, HADH, HADHA, HADHB, HAGH, HAGHL, HAGLR, HAND2-AS1, HAPLN1,
HAPLN3, HAPSTR1, HARBI1, HARS1, HARS2, HAS2, HAS3, HASPIN, HAT1, HAUS1, HAUS2, HAUS3, HAUS4, HAUS5, HAUS5-DT, HAUS6, HAUS7, HAUS8, HAVCR2, HAX1, HBEGF, HBP1, HBS1L, HCCS, HCCS-DT,
HCFC1, HCFC1-AS1, HCFC1R1, HCFC2, HCG18, HCG20, HCG25, HCG27, HCN3, HDAC1, HDAC10, HDAC11, HDAC11-AS1, HDAC2, HDAC3, HDAC4, HDAC4-AS1, HDAC5, HDAC6, HDAC7, HDAC8, HDAC9, HDDC2, HDDC3, HDGF,
HDGFL2, HDGFL3, HDHD5, HDHD5-AS1, HDIP1, HDLBP, HEATR1, HEATR3, HEATR4, HEATR5A, HEATR5A-DT, HEATR5B, HEATR6, HEBP1, HEBP2, HECA, HECTD1, HECTD2, HECTD3, HECTD4, HECW2, HEIH, HELLS, HELQ, HEMK1,
HEMK2, HERC1, HERC2P2, HERC3, HERC4, HERPUD1, HERPUD2, HERPUD2-AS1, HES1, HES4, HES6, HEXA, HEXA-AS1, HEXB, HEXD, HEXIM1, HEXIM2, HEY1, HEY2, HEY2-AS1, HEYL, HGH1, HGS, HGSNAT, HHAT,
HIBADH, HIBCH, HIC1, HID1, HIF1A, HIF1A-AS3, HIF1AN, HIGD1A, HIGD1B, HIGD1C, HIGD2A, HIGD2B, HIKESHI, HILPDA, HILPDA-AS1, HINFP, HINT1, HINT2, HINT3, HIP1R, HIPK1, HIPK1-AS1, HIPK2, HIPK3, HIRA,
HIRIP3, HIST1H3B, HIVEP1, HIVEP3, HJURP, HJV, HK1, HLA-DMA, HLA-DRA, HLCS, HLF, HLTF, HM13, HMBOX1, HMBS, HMCES, HMG20A, HMG20B, HMGA1, HMGB1, HMGB2, HMGB3, HMGB3P4, HMGCL, HMGCLL1,
HMGCR, HMGCS1, HMGN1, HMGN2, HMGN3, HMGN3-AS1, HMGN4, HMGN5, HMGXB3, HMGXB4, HMMR, HMOX2, HNRNPA0, HNRNPA1, HNRNPA2B1, HNRNPA3, HNRNPAB, HNRNPC, HNRNPD, HNRNPDL, HNRNPF, HNRNPH1, HNRNPH2, HNRNPH3, HNRNPK,
HNRNPL, HNRNPLL, HNRNPM, HNRNPR, HNRNPU, HNRNPUL1, HNRNPUL2, HNRNPUL2-BSCL2, HOMER1, HOMER2, HOOK1, HOOK2, HOOK3, HOTAIRM1, HOXA1, HOXA10, HOXA11-AS, HOXA3, HOXA4, HOXA5, HOXA6, HOXA7, HOXA9, HOXC-AS2, HOXC10,
HOXC13, HOXC4, HOXC5, HOXC9, HOXD1, HOXD3, HOXD8, HOXD9, HP1BP3, HPCA, HPCAL1, HPDL, HPF1, HPRT1, HPS1, HPS3, HPS4, HPS5, HPS6, HPSE, HR, HRAS, HRH2, HRK, HROB,
HS1BP3, HS2ST1, HS3ST1, HS3ST3A1, HS3ST3B1, HS3ST4, HS3ST5, HSBP1, HSBP1L1, HSCB, HSD11B1L, HSD11B2, HSD17B1, HSD17B1-AS1, HSD17B10, HSD17B12, HSD17B4, HSD17B6, HSD17B7, HSD3B7, HSDL2, HSF1, HSF2, HSF2BP, HSF4,
HSP90AA1, HSP90AB1, HSP90B1, HSPA12A, HSPA12A-AS1, HSPA13, HSPA14, HSPA1B, HSPA2, HSPA2-AS1, HSPA4, HSPA4L, HSPA5, HSPA5-DT, HSPA8, HSPA9, HSPB1, HSPB6, HSPB9, HSPBAP1, HSPBP1, HSPD1, HSPE1, HSPE1-MOB4, HSPG2,
HSPH1, HTATIP2, HTATSF1, HTD2, HTR5A, HTR7P1, HTRA2, HTT, HTT-AS, HUNK, HUS1, HUWE1, HYAL2, HYCC2, HYI, HYI-AS1, HYKK, HYOU1, HYPK, IAH1, IARS1, IARS2, IBA57, IBA57-DT, IBTK,
ICA1, ICA1L, ICAM2, ICAM4-AS1, ICAM5, ICE1, ICE2, ICMT, ICMT-DT, ID1, ID2, ID2-AS1, ID3, ID4, IDE, IDH1, IDH1-AS1, IDH3A, IDH3B, IDH3G, IDI1, IDNK, IDS, IDUA, IER2,
IER3IP1, IER5, IER5L, IFI16, IFI27L1, IFI27L2, IFI30, IFI6, IFIH1, IFIT5, IFITM3, IFNA21, IFNAR1, IFNAR2, IFNLR1, IFRD1, IFRD2, IFT122, IFT140, IFT172, IFT20, IFT22, IFT25, IFT38, IFT46,
IFT52, IFT54, IFT56, IFT57, IFT74, IFT74-AS1, IFT80, IFT88, IFTAP, IGBP1, IGDCC4, IGF1R, IGF2BP3, IGF2R, IGFBP2, IGFBP6, IGFBPL1, IGFL4, IGFLR1, IGHD3-3, IGHD7-27, IGHJ1, IGHJ1P, IGHJ2, IGHJ2P,
IGHMBP2, IGHV3-79, IGHVII-26-2, IGKC, IGSF10, IGSF11, IGSF22, IGSF8, IGSF9, IGSF9B, IK, IKBIP, IKBKB, IKBKB-DT, IKBKE, IKBKG, IKZF3, IKZF4, IKZF5, IL10RA, IL10RB, IL11RA, IL12A-AS1, IL17D, IL17RA,
IL17RB, IL17RC, IL17RD, IL18R1, IL1RAP, IL20RB, IL23A, IL23R, IL4I1, IL4R, IL5, IL5RA, IL6ST, IL6ST-DT, IL9RP6, ILF2, ILF3, ILF3-DT, ILK, ILKAP, ILRUN, ILRUN-AS1, IMMP1L, IMMP2L, IMMT,
IMP4, IMPA1, IMPA2, IMPACT, IMPDH1, IMPDH2, IMPG2, INA, INAFM1, INCA1, INCENP, INF2, ING1, ING2, ING2-DT, ING3, ING4, ING5, INHA, INHBE, INIP, INKA1, INKA2, INKA2-AS1, INO80,
INO80B, INO80B-WBP1, INO80C, INO80D, INO80E, INPP1, INPP5A, INPP5B, INPP5D, INPP5F, INPP5J, INPP5K, INPPL1, INSIG2, INSM1, INSR, INSRR, INTS1, INTS10, INTS12, INTS13, INTS14, INTS2, INTS3, INTS4,
INTS5, INTS6, INTS6-AS1, INTS8, INTS9, IP6K1, IP6K2, IPMK, IPO11, IPO13, IPO4, IPO5, IPO7, IPO8, IPO9-AS1, IPPK, IQANK1, IQCB1, IQCC, IQCE, IQCH, IQCH-AS1, IQCJ, IQCK, IQCN,
IQGAP2, IQGAP3, IQSEC1, IRAG1-AS1, IRAK1, IRAK1BP1, IRAK3, IRAK4, IREB2, IRF1, IRF2, IRF2-DT, IRF2BP1, IRF2BP2, IRF2BPL, IRF3, IRF7, IRF9, IRGQ, IRS1, IRS2, IRX2, IRX3, IRX5, IRX6,
ISCA1, ISCU, ISG15, ISG20L2, ISL2, ISLR2, ISOC2, IST1, ISX-AS1, ISY1, ISY1-RAB43, ISYNA1, ITCH, ITFG1, ITFG2, ITFG2-AS1, ITGA2B, ITGA3, ITGA4, ITGA6, ITGA7, ITGA9-AS1, ITGAE, ITGAV, ITGB1,
ITGB1-DT, ITGB1BP1, ITGB3BP, ITGB4, ITIH1, ITK, ITM2C, ITPA, ITPK1, ITPKA, ITPKB, ITPKC, ITPR1, ITPR1-DT, ITPR2, ITPR3, ITPRIPL1, ITSN1, ITSN2, IVD, IVNS1ABP, IWS1, IZUMO1, IZUMO4, JADE1,
JADE2, JADE3, JAG1, JAG2, JAGN1, JAK1, JAK2, JAK3, JAKMIP1, JAKMIP1-DT, JAKMIP2, JAM3, JARID2, JARID2-AS1, JAZF1, JDP2, JHY, JKAMP, JMJD1C, JMJD4, JMJD6, JMJD8, JMY, JOSD1, JOSD2,
JPH1, JPT1, JPT2, JPX, JRK, JRKL, JSRP1, JTB, JTB-DT, JUN, JUNB, JUND, JUP, KANK2, KANSL1, KANSL1-AS1, KANSL1L, KANSL2, KANSL3, KANTR, KARS1, KAT14, KAT2A, KAT2B, KAT5,
KAT6A, KAT6B, KAT7, KATNA1, KATNAL1, KATNAL2, KATNB1, KATNBL1, KATNIP, KAZALD1, KAZALD1-DT, KBTBD11-OT1, KBTBD2, KBTBD3, KBTBD4, KBTBD6, KBTBD6-DT, KBTBD7, KBTBD8, KCMF1, KCNA2, KCNA3, KCNA4, KCNAB2, KCNB1,
KCNB2, KCNC1, KCNC3, KCNC4, KCNG1, KCNG3, KCNH1, KCNH2, KCNH3, KCNH4, KCNH6, KCNH7, KCNH7-AS1, KCNH8, KCNIP2, KCNIP2-AS1, KCNJ11, KCNJ3, KCNJ4, KCNJ5-AS1, KCNK1, KCNK12, KCNK3, KCNK5, KCNMB2,
KCNMB4, KCNN1, KCNN2, KCNN4, KCNQ1, KCNQ1OT1, KCNQ3, KCNQ4, KCNS3, KCNT1, KCNV1, KCP, KCTD1, KCTD10, KCTD11, KCTD12, KCTD13, KCTD15, KCTD16, KCTD2, KCTD20, KCTD21, KCTD21-AS1, KCTD3, KCTD5,
KCTD6, KCTD7, KCTD8, KCTD9, KDELR1, KDELR2, KDF1, KDM1A, KDM1B, KDM2A, KDM2B, KDM3A, KDM3B, KDM4A, KDM4B, KDM4C, KDM4D, KDM5A, KDM5B, KDM5C, KDM5D, KDM6B, KDM8, KDSR, KDSR-DT,
KEAP1, KEL, KGD4, KHDC4, KHDRBS1, KHDRBS3, KHK, KHNYN, KHSRP, KIAA0232, KIAA0319, KIAA0319L, KIAA0513, KIAA0586, KIAA0753, KIAA0825, KIAA1143, KIAA1191, KIAA1328, KIAA1549, KIAA1586, KIAA1614, KIAA1671, KIAA1958, KICS2,
KIDINS220, KIF11, KIF13B, KIF14, KIF15, KIF16B, KIF17, KIF18B, KIF1A, KIF1B, KIF1C, KIF20A, KIF20B, KIF21A, KIF22, KIF23, KIF23-AS1, KIF25, KIF26A, KIF27, KIF2A, KIF2C, KIF3A, KIF3B, KIF3C,
KIF4A, KIF5A, KIF9, KIFBP, KIFC1, KIFC3, KIN, KIRREL2, KISS1, KISS1R, KITLG, KIZ, KLC1, KLC2, KLC4, KLF10, KLF11, KLF13, KLF16, KLF2, KLF2-DT, KLF3, KLF4, KLF5, KLF6,
KLF7, KLHDC1, KLHDC10, KLHDC2, KLHDC3, KLHDC4, KLHDC8A, KLHDC8B, KLHL11, KLHL12, KLHL17, KLHL18, KLHL2, KLHL20, KLHL21, KLHL22, KLHL24, KLHL25, KLHL27, KLHL32, KLHL35, KLHL42, KLHL7, KLHL8, KLHL9,
KLK12, KLK2, KLLN, KLRG1, KMT2A, KMT2B, KMT2C, KMT2D, KMT2E, KMT5A, KMT5B, KMT5C, KNL1, KNOP1, KNSTRN, KNTC1, KPNA1, KPNA2, KPNA3, KPNA4, KPNA5, KPNA6, KPNB1, KPNB1-DT, KPTN,
KRABD2, KRABD3, KRABD4, KRABD5, KRAS, KRCC1, KREMEN2, KRI1, KRIT1, KRR1, KRT18, KRT19, KRT7, KRT73, KRT8, KRT8P12, KRT8P32, KRTAP10-8, KRTAP12-1, KRTAP12-2, KRTAP2-2, KRTAP2-4, KRTAP5-14P, KRTAP5-AS1, KRTCAP2,
KSR2, KTI12, KTN1, KTN1-AS1, KXD1, KYAT1, KYAT3, KYNU, L2HGDH, L3HYPDH, L3MBTL1, L3MBTL2, L3MBTL4, LACC1, LACTB, LACTB2, LACTB2-AS1, LAGE3, LAMA3, LAMA5, LAMB1, LAMB2, LAMB3, LAMP1, LAMP3,
LAMTOR1, LAMTOR2, LAMTOR3, LAMTOR5, LAMTOR5-AS1, LANCL1, LANCL2, LANCL3, LAP3, LAPTM4A, LAPTM4B, LARGE1, LARGE1-AS1, LARP1, LARP1B, LARP4, LARP4B, LARP4B-DT, LARP7, LARS1, LARS2, LAS1L, LASP1, LATS1, LAX1,
LBH, LBR, LBX2, LCA5, LCA5L, LCDR, LCLAT1, LCMT1, LCMT1-AS1, LCMT2, LCN15, LCN8, LCOR, LCORL, LCP1, LDAH, LDB1, LDHA, LDHB, LDLR, LDLRAD3, LDLRAD4, LEF1-AS1, LEKR1, LEMD2,
LEMD3, LENG8, LENG8-AS1, LENG9, LEO1, LEPR, LEPROT, LEPROTL1, LETM1, LETM2, LETMD1, LFNG, LGALS1, LGALS3BP, LGR6, LHFPL3, LHFPL4, LHFPL5, LHPP, LHX2, LHX3, LHX9, LIAS, LIAT1, LIG1,
LIG3, LIG4, LIMA1, LIMCH1, LIMD1, LIMD2, LIMK1, LIMK2, LIMS1, LIN28B, LIN28B-AS1, LIN37, LIN52, LIN54, LIN7B, LIN7C, LIN9, LINC-PINT, LINC00052, LINC00106, LINC00240, LINC00323, LINC00327, LINC00339, LINC00347,
LINC00365, LINC00383, LINC00426, LINC00471, LINC00472, LINC00473, LINC00571, LINC00574, LINC00607, LINC00620, LINC00652, LINC00662, LINC00665, LINC00667, LINC00680, LINC00706, LINC00847, LINC00870, LINC00881, LINC00886, LINC00898, LINC00910, LINC00933, LINC00957, LINC01011,
LINC01029, LINC01089, LINC01126, LINC01128, LINC01132, LINC01134, LINC01143, LINC01144, LINC01159, LINC01169, LINC01235, LINC01252, LINC01270, LINC01275, LINC01278, LINC01300, LINC01315, LINC01342, LINC01347, LINC01356, LINC01398, LINC01399, LINC01409, LINC01431, LINC01436,
LINC01465, LINC01484, LINC01494, LINC01497, LINC01498, LINC01547, LINC01550, LINC01558, LINC01562, LINC01569, LINC01600, LINC01607, LINC01619, LINC01623, LINC01625, LINC01635, LINC01664, LINC01679, LINC01703, LINC01730, LINC01762, LINC01775, LINC01778, LINC01788, LINC01816,
LINC01844, LINC01870, LINC01871, LINC01876, LINC01886, LINC01905, LINC01962, LINC01970, LINC01973, LINC02017, LINC02018, LINC02024, LINC02028, LINC02070, LINC02112, LINC02123, LINC02159, LINC02166, LINC02202, LINC02219, LINC02226, LINC02266, LINC02268, LINC02288, LINC02321,
LINC02352, LINC02372, LINC02453, LINC02482, LINC02532, LINC02583, LINC02609, LINC02610, LINC02611, LINC02612, LINC02614, LINC02643, LINC02683, LINC02693, LINC02709, LINC02722, LINC02731, LINC02774, LINC02777, LINC02833, LINC02846, LINC02851, LINC02872, LINC02897, LINC02901,
LINC02908, LINC02980, LINC02981, LINC02983, LINC02987, LINC03009, LINC03011, LINC03014, LINC03015, LINC03052, LINC03053, LINC03100, LINC03143, LINC03146, LINC03199, LINC03227, LINC03235, LINGO1, LINS1, LIPA, LIPE, LIPT1, LIPT2, LIPT2-AS1, LITATS1,
LIX1L, LIX1L-AS1, LL0XNC01-250H12.3, LLGL1, LLGL2, LLPH, LLPH-DT, LMAN1, LMAN1L, LMAN2, LMBR1, LMBRD1, LMBRD2, LMF1, LMF1-AS1, LMF2, LMLN, LMNA, LMNB1, LMNB1-DT, LMNB2, LMNTD2, LMO1, LMO3, LMO4,
LMO7, LMO7-AS1, LMTK2, LMTK3, LNC-LBCS, LNCATV, LNCOC1, LNCTAM34A, LNP1, LNPEP, LNPK, LNX2, LOC100128093, LOC100130612, LOC100287808, LOC100288208, LOC100288637, LOC100289230, LOC100419928, LOC100419977, LOC100421116, LOC100422263, LOC100422399, LOC100505942, LOC100506224,
LOC100506235, LOC100507053, LOC100507250, LOC100652758, LOC100996437, LOC100996660, LOC101926907, LOC101927259, LOC101927344, LOC101927495, LOC101927572, LOC101927609, LOC101927687, LOC101927702, LOC101927896, LOC101928053, LOC101928087, LOC101929408, LOC101929536, LOC101929566, LOC101929609, LOC102723324, LOC105274304, LOC105369147, LOC105369167,
LOC105369329, LOC105369515, LOC105369885, LOC105370061, LOC105370103, LOC105370455, LOC105370532, LOC105370792, LOC105370941, LOC105371062, LOC105371083, LOC105371430, LOC105371574, LOC105371899, LOC105372061, LOC105372165, LOC105372295, LOC105372424, LOC105372430, LOC105372435, LOC105372480, LOC105372705, LOC105372725, LOC105373100, LOC105373696,
LOC105374308, LOC105374971, LOC105376060, LOC105376219, LOC105376314, LOC105376892, LOC105379109, LOC107984399, LOC107984643, LOC107984948, LOC107985532, LOC107986277, LOC107986453, LOC112268270, LOC115308161, LOC122526780, LOC124900192, LOC124900193, LOC124900275, LOC124900370, LOC124900375, LOC124900430, LOC124900436, LOC124900447, LOC124900516,
LOC124901355, LOC124901405, LOC124902108, LOC124902280, LOC124902439, LOC124902453, LOC124902572, LOC124902769, LOC124903031, LOC124903567, LOC124903629, LOC124903667, LOC124903852, LOC124904039, LOC124904072, LOC124904154, LOC124904535, LOC124904631, LOC124904695, LOC124904795, LOC124904890, LOC124904917, LOC124905134, LOC124905176, LOC124905258,
LOC124906148, LOC124906712, LOC124906892, LOC124909376, LOC127814295, LOC400622, LOC730098, LOC780529, LOH12CR2, LONP1, LONP2, LONRF1, LONRF2, LOXHD1, LOXL1, LOXL1-AS1, LOXL3, LPAR1, LPAR2, LPCAT1, LPCAT3, LPCAT4, LPGAT1, LPGAT1-AS1, LPIN1,
LPIN2, LPL, LPXN, LRATD2, LRBA, LRCH1, LRCH4, LRFN2, LRFN3, LRFN4, LRFN5, LRG1, LRGUK, LRIG1, LRIG2, LRIG2-DT, LRMDA, LRP10, LRP12, LRP2BP, LRP3, LRP4-AS1, LRP6, LRP8, LRPAP1,
LRPPRC, LRR1, LRRC1, LRRC14, LRRC20, LRRC23, LRRC26, LRRC27, LRRC28, LRRC3-DT, LRRC37A17P, LRRC37A3, LRRC37A5P, LRRC37A6P, LRRC37B, LRRC38, LRRC3B, LRRC4, LRRC40, LRRC41, LRRC42, LRRC43, LRRC45, LRRC46, LRRC47,
LRRC49, LRRC4C, LRRC51, LRRC56, LRRC57, LRRC58, LRRC59, LRRC61, LRRC63, LRRC7, LRRC74B, LRRC8A, LRRC8B, LRRC8C, LRRC8C-DT, LRRC8D, LRRCC1, LRRFIP2, LRRIQ1, LRRIQ3, LRRN1, LRRTM3, LRSAM1, LRWD1, LSG1,
LSM1, LSM10, LSM11, LSM14A, LSM14B, LSM2, LSM3, LSM4, LSM5, LSM6, LSM7, LSM8, LSP1, LSP1P4, LSR, LSS, LTA4H, LTAP1, LTB4R, LTBP3, LTBP4, LTBR, LTN1, LTO1, LTV1,
LUC7L, LUC7L2, LUC7L3, LURAP1, LUZP1, LUZP2, LYAR, LYPD3, LYPD5, LYPD6, LYPD6B, LYPLA2, LYPLAL1, LYPLAL1-DT, LYRM1, LYRM2, LYRM4, LYRM7, LYRM9, LYSET, LYSMD1, LYSMD2, LYSMD3, LYSMD4, LZIC,
LZTFL1, LZTR1, LZTS1, LZTS2, M6PR, MACF1, MACIR, MACO1, MACROD1, MACROH2A1, MACROH2A2, MAD2L1, MAD2L1BP, MAD2L2, MADCAM1, MADD, MAEA, MAF, MAF1, MAFA, MAFB, MAFF, MAFG, MAFK, MAG,
MAGEA12, MAGEB2, MAGED1, MAGED2, MAGEH1, MAGI1, MAGI3, MAGIX, MAGOH, MAGOH-DT, MAGOHB, MAIP1, MAK, MAK16, MAL2, MALAT1, MALRD1-AS1, MALSU1, MALT1, MALT1-AS1, MAMDC4, MAML1, MAML3, MAMSTR, MAN1A1,
MAN1A2, MAN1B1, MAN1B1-DT, MAN1C1, MAN2A1, MAN2A2, MAN2B1, MAN2C1, MANBAL, MANEAL, MANF, MANSC1, MAP1A, MAP1B, MAP1LC3A, MAP1LC3B, MAP1LC3B2, MAP1S, MAP2K1, MAP2K2, MAP2K3, MAP2K4, MAP2K4P1, MAP2K5, MAP2K5-DT,
MAP2K7, MAP3K11, MAP3K12, MAP3K14, MAP3K2, MAP3K2-DT, MAP3K21, MAP3K3, MAP3K4-AS1, MAP3K5, MAP3K5-AS1, MAP3K6, MAP3K7, MAP3K8, MAP3K9, MAP3K9-DT, MAP4, MAP4K1, MAP4K2, MAP4K3, MAP4K3-DT, MAP4K4, MAP4K5, MAP7D1, MAP7D2,
MAPDA, MAPK1, MAPK10, MAPK11, MAPK12, MAPK13, MAPK14, MAPK1IP1L, MAPK3, MAPK4, MAPK6, MAPK6-DT, MAPK7, MAPK8, MAPK8IP1, MAPK8IP3, MAPK9, MAPK9-DT, MAPKAP1, MAPKAPK3, MAPKAPK5, MAPKAPK5-AS1, MAPKBP1, MAPRE1, MAPRE2,
MAPT, MAPT-IT1, MARCHF1, MARCHF10, MARCHF2, MARCHF5, MARCHF6, MARCHF6-DT, MARCHF7, MARCHF8, MARCHF9, MARCKS, MARCKSL1, MARF1, MARK1, MARK2, MARK3, MARK4, MARS1, MARS2, MARVELD1, MARVELD2, MARVELD3, MASP1, MAST1,
MAST2, MAST4, MASTL, MAT2A, MAT2B, MATCAP1, MATCAP2, MATN1, MATN1-AS1, MATN4, MATR3, MAU2, MAVS, MAX, MAZ, MB, MB21D2, MBD1, MBD2, MBD3, MBD3L1, MBD4, MBD5, MBD6, MBIP,
MBLAC1, MBLAC2, MBNL1, MBNL3, MBOAT2, MBOAT7, MBTD1, MBTPS1, MBTPS2, MC1R, MC2R, MCAM, MCAT, MCC, MCCC1, MCCC2, MCEE, MCF2L, MCF2L2, MCFD2, MCL1, MCM10, MCM2, MCM3, MCM3AP,
MCM3AP-AS1, MCM4, MCM5, MCM6, MCM7, MCM8, MCM8-AS1, MCM9, MCMBP, MCOLN1, MCPH1, MCPH1-DT, MCRIP1, MCRIP2, MCRS1, MCTS1, MCTS2, MCUB, MCUR1, MDC1, MDH1, MDH1B, MDH2, MDM2, MDM4,
MDN1, MDP1, ME2, ME3, MEA1, MEAF6, MECOM, MECP2, MECR, MED1, MED10, MED11, MED12, MED13, MED13L, MED14, MED15, MED16, MED18, MED19, MED20, MED21, MED22, MED23, MED24,
MED25, MED26, MED27, MED28, MED28-DT, MED31, MED4, MED6, MED7, MED8, MED9, MEF2A, MEF2C, MEF2D, MEGF10, MEGF11, MEGF6, MEGF8, MEGF9, MEIS1, MEIS2, MELK, MELTF, MELTF-AS1, MEMO1,
MEMO1P4, MEN1, MEPCE, MESD, MEST, MESTIT1, METAP1, METAP1D, METAP2, Metazoa_SRP, METTL1, METTL13, METTL14, METTL14-DT, METTL15, METTL16, METTL17, METTL18, METTL21A, METTL22, METTL23, METTL25, METTL25B, METTL26, METTL2A,
METTL2B, METTL3, METTL4, METTL5, METTL6, METTL8, METTL9, MEX3A, MEX3B, MEX3C, MEX3D, MFAP1, MFAP2, MFAP4, MFF, MFF-DT, MFGE8, MFN1, MFN2, MFNG, MFSD1, MFSD11, MFSD12, MFSD2A, MFSD6,
MFSD8, MGA, MGAT1, MGAT2, MGAT4A, MGAT4B, MGAT4C, MGAT5, MGC16275, MGME1, MGRN1, MGST1, MGST3, MHENCR, MIA2, MIA2-AS1, MIA3, MIAT, MIATNB, MIB1, MIB2, MICAL1, MICAL2, MICAL3, MICALL1,
MICALL2, MICOS10, MICOS10-DT, MICOS13, MICU1, MICU2, MICU3, MID1IP1, MIDEAS, MIDN, MIEF1, MIEF2, MIEN1, MIER1, MIER2, MIER3, MIF, MIF4GD, MIF4GD-DT, MIGA1, MIGA2, MILIP, MIMS1, MIMT1, MINAR1,
MINCR, MINDY1, MINDY2, MINDY2-DT, MINDY3, MINK1, MIOS, MIP, MIPEP, MIPEPP3, MIR1-1HG, MIR107, MIR1226, MIR1253, MIR1289-1, MIR130AHG, MIR132, MIR141, MIR148A, MIR153-1, MIR1538, MIR17HG, MIR181A2HG, MIR190B, MIR191,
MIR1915, MIR1915HG, MIR193BHG, MIR194-1, MIR200C, MIR200CHG, MIR204, MIR2113HG, MIR212, MIR215, MIR216A, MIR219A1, MIR2276, MIR22HG, MIR301B, MIR30B, MIR3124, MIR3143, MIR3178, MIR3180-4, MIR3180-5, MIR3187, MIR3188, MIR3199-2, MIR320A,
MIR33B, MIR34AHG, MIR361, MIR3612, MIR3613, MIR3619, MIR3621, MIR3659HG, MIR3665, MIR3667HG, MIR3678, MIR375, MIR378A, MIR378D2HG, MIR3912, MIR3913-1, MIR3939, MIR409, MIR411, MIR412, MIR425, MIR4258, MIR4279, MIR4303, MIR4322
